microRNA set: RP11-403I13.5
Species: Homo sapiens
Database: miEAA, NPInter precursor

microRNAs (1):
hsa-mir-32
